primary ciliary dyskinesia 15
Homo sapiens, Alliance of Genome Resources disease annotations

A primary ciliary dyskinesia that is characterized by autosomal recessive inheritance with inner dynein arm defect, axonemal disorganization, recurrent respiratory infections and has material basis in homozygous or compound heterozygous mutation in the CCDC40 gene on chromosome 17q25.

Identifier: DOID:0110623
Synonyms: CCDC40-related condition; CCDC40-RELATED DISORDERS; CILD15; primary ciliary dyskinesia 15, with or without situs inversus
Parent terms: is a primary ciliary dyskinesia
Evidence codes: IAGP association of genotype and phenotype

Associated genes (1):
- CCDC40 (coiled-coil domain 40 molecular ruler complex subunit): implicated, IAGP
